Reduced methylmalonate semialdehyde dehydrogenase activity in cultured fibroblasts
Homo sapiens, Human Phenotype Ontology gene annotations

The activity of methylmalonate semialdehyde dehydrogenase ( EC 1.2.1.27) in cultured fibroblasts is below the lower limit of normal.

Identifier: HP:6000219
Synonyms: Methylmalonic semialdehyde dehydrogenase deficiency
Parent terms: is a Abnormal enzyme activity in cultured fibroblasts

Genes with this phenotype in their diseases (1):
- ALDH6A1 (aldehyde dehydrogenase 6 family member A1): methylmalonate semialdehyde dehydrogenase deficiency (OMIM:614105, 1/1)
